Organism: Rattus norvegicus
Source: Gene Ontology annotations
Aspect: biological process
Evidence codes: IDA direct assay; IEA electronic annotation; ISO sequence orthology

Genes annotated directly (4):
- Kdm3b (lysine demethylase 3B): involved in, IEA
- Mmachc (metabolism of cobalamin associated C): involved in, ISO
- Alkbh4 (alkB homolog 4, lysine demethylase): involved in, IEA
- Por (cytochrome p450 oxidoreductase): involved in, IDA PMID:19171935

Further genes annotated to more specific terms (9):
- Jmjd6 (jumonji domain containing 6, arginine demethylase and lysine hydroxylase)
- Cyp3a23-3a1 (cytochrome P450, family 3, subfamily a, polypeptide 23-polypeptide 1)
- Cyp2d4 (cytochrome P450, family 2, subfamily d, polypeptide 4)
- Alkbh1 (alkB homolog 1, histone H2A dioxygenase)
- Cyp1a2 (cytochrome P450, family 1, subfamily a, polypeptide 2)
- Cyp3a18 (cytochrome P450, family 3, subfamily a, polypeptide 18)
- Cyp3a2 (cytochrome P450, family 3, subfamily a, polypeptide 2)
- Alkbh7 (Alkbh7 RNA demethylase)
- Cyp3a9 (cytochrome P450, family 3, subfamily a, polypeptide 9)

GO term: demethylation
The process of removing one or more methyl groups from a molecule.
Identifier: GO:0070988
Parent terms: is a metabolic process
Child terms with annotated genes: oxidative demethylation (9)
